# PTPRG

Organism: Homo sapiens
Source: miEAA, miRTarBase mature

microRNAs (39):
hsa-miR-301b-3p, hsa-miR-548h-3p, hsa-miR-548ac, hsa-miR-301a-3p, hsa-miR-548ae-3p, hsa-miR-19b-3p, hsa-miR-548z, hsa-miR-548j-3p, hsa-miR-19a-3p, hsa-miR-548aq-3p, hsa-miR-4295, hsa-miR-548x-3p, hsa-miR-624-5p, hsa-miR-218-5p, hsa-miR-642a-5p, hsa-miR-4469, hsa-miR-548d-3p, hsa-miR-7113-3p, hsa-miR-6867-3p, hsa-miR-4671-3p, hsa-miR-7844-5p, hsa-miR-548aj-3p, hsa-miR-548bb-3p, hsa-miR-342-5p, hsa-miR-3666,
hsa-miR-4685-3p, hsa-miR-548ah-3p, hsa-miR-130a-3p, hsa-miR-5582-3p, hsa-miR-4282, hsa-miR-4287, hsa-miR-10a-5p, hsa-miR-454-3p, hsa-miR-2276-5p, hsa-miR-6892-3p, hsa-miR-130b-3p, hsa-miR-548am-3p, hsa-miR-193b-3p, hsa-miR-6854-3p
